Disease: congenital disorder of glycosylation type IIz
Species: Xenopus laevis
Database: Alliance of Genome Resources disease annotations
Description: A congenital disorder of glycosylation type II that is characterized by poor overall growth, severe global developmental delay, seizures, contractures, hypotonia, spasticity, and brain imaging abnormalities and that has material basis in homozygous mutation in the CAMLG gene on chromosome 5q23.
Identifier: DOID:0051053
Synonyms: CDG2Z; CDG IIz; CDGIIZ
Parent terms: is a congenital disorder of glycosylation type II; is a autosomal recessive disease
Evidence codes: IEA electronic annotation

Associated genes (1):
- camlg.L (calcium modulating ligand L homeolog): implicated via orthology, IEA based on CAMLG (Hsa)
